Organism: Danio rerio
Source: Gene Ontology annotations
Aspect: biological process
Evidence codes: IBA biological aspect of ancestor

Genes annotated directly (2):
- cacng1b: involved in, IBA
- cacng6b: involved in, IBA

GO term: regulation of calcium ion transmembrane transport via high voltage-gated calcium channel
Any process that modulates the frequency, rate or extent of generation of calcium ion transmembrane transport via high voltage-gated calcium channel.
Identifier: GO:1902514
Parent terms: is a regulation of calcium ion transmembrane transport
Regulates: regulates calcium ion transmembrane transport via high voltage-gated calcium channel
